protein-membrane adaptor activity (GO:0043495)
Homo sapiens, miEAA, GO Annotations indirect mature

microRNAs (453):
hsa-miR-193b-3p, hsa-miR-186-3p, hsa-miR-3689a-3p, hsa-miR-490-3p, hsa-miR-4311, hsa-miR-3913-5p, hsa-miR-548g-5p, hsa-miR-30a-5p, hsa-miR-4307, hsa-miR-767-5p, hsa-miR-107, hsa-miR-3202, hsa-miR-6872-3p, hsa-miR-3153, hsa-miR-4722-5p, hsa-miR-195-5p, hsa-miR-4728-5p, hsa-miR-593-3p, hsa-miR-4749-5p, hsa-miR-30b-3p, hsa-miR-3140-3p, hsa-miR-3660, hsa-miR-30a-3p, hsa-miR-4755-3p, hsa-miR-203b-3p,
hsa-miR-2467-3p, hsa-miR-23b-5p, hsa-miR-8087, hsa-miR-665, hsa-miR-5589-5p, hsa-miR-4257, hsa-miR-4747-5p, hsa-miR-5692b, hsa-miR-345-5p, hsa-miR-7155-3p, hsa-miR-4324, hsa-miR-454-3p, hsa-miR-4731-5p, hsa-miR-4308, hsa-miR-369-3p, hsa-miR-4653-5p, hsa-miR-498-5p, hsa-miR-218-5p, hsa-miR-3135b, hsa-miR-486-3p, hsa-miR-6870-5p, hsa-miR-4501, hsa-miR-1249-5p, hsa-miR-329-5p, hsa-miR-30e-3p,
hsa-miR-130a-3p, hsa-miR-6888-5p, hsa-miR-520c-3p, hsa-miR-6791-5p, hsa-miR-588, hsa-miR-6790-3p, hsa-miR-6507-5p, hsa-miR-134-3p, hsa-miR-4276, hsa-miR-3652, hsa-miR-23a-3p, hsa-miR-6778-5p, hsa-miR-507, hsa-miR-143-5p, hsa-miR-4638-5p, hsa-miR-6829-3p, hsa-miR-4430, hsa-miR-6821-3p, hsa-miR-4486, hsa-miR-149-5p, hsa-miR-3130-3p, hsa-miR-4329, hsa-miR-3136-3p, hsa-miR-612, hsa-miR-3929,
hsa-miR-3122, hsa-miR-802, hsa-miR-6785-5p, hsa-miR-6501-5p, hsa-miR-183-5p, hsa-miR-1224-3p, hsa-miR-6777-3p, hsa-miR-451b, hsa-miR-4753-3p, hsa-miR-6820-3p, hsa-miR-483-5p, hsa-miR-4689, hsa-miR-4649-3p, hsa-miR-93-5p, hsa-miR-4774-3p, hsa-miR-3680-3p, hsa-miR-548f-5p, hsa-miR-4478, hsa-miR-4279, hsa-miR-1273h-5p, hsa-miR-664a-3p, hsa-miR-6821-5p, hsa-miR-583, hsa-miR-619-5p, hsa-miR-106b-3p,
hsa-miR-301b-3p, hsa-miR-6873-3p, hsa-miR-4733-5p, hsa-miR-6787-3p, hsa-miR-26b-5p, hsa-miR-18a-3p, hsa-miR-887-5p, hsa-miR-4522, hsa-miR-6499-3p, hsa-miR-185-3p, hsa-miR-940, hsa-miR-6779-5p, hsa-miR-4772-3p, hsa-miR-146a-3p, hsa-miR-340-3p, hsa-miR-6864-3p, hsa-miR-1296-5p, hsa-miR-1180-3p, hsa-miR-92a-3p, hsa-miR-4691-3p, hsa-miR-125b-5p, hsa-miR-1200, hsa-miR-1304-3p, hsa-miR-5001-5p, hsa-miR-374a-5p,
hsa-miR-4298, hsa-miR-664b-3p, hsa-miR-6808-3p, hsa-miR-148b-3p, hsa-miR-6827-3p, hsa-miR-3921, hsa-miR-6832-5p, hsa-miR-367-5p, hsa-miR-7111-5p, hsa-miR-5196-5p, hsa-miR-4736, hsa-miR-663a, hsa-miR-4454, hsa-miR-6827-5p, hsa-miR-4433a-3p, hsa-miR-939-5p, hsa-miR-3150b-3p, hsa-miR-558, hsa-miR-4510, hsa-miR-4779, hsa-miR-526b-3p, hsa-miR-4663, hsa-miR-4793-3p, hsa-miR-155-5p, hsa-miR-3126-3p,
hsa-miR-106a-5p, hsa-miR-891a-3p, hsa-miR-1298-3p, hsa-miR-17-5p, hsa-miR-6075, hsa-miR-657, hsa-miR-4328, hsa-miR-504-3p, hsa-miR-4680-5p, hsa-miR-542-3p, hsa-miR-1294, hsa-miR-514b-5p, hsa-miR-1976, hsa-miR-4687-3p, hsa-miR-758-3p, hsa-miR-616-5p, hsa-miR-204-3p, hsa-miR-6130, hsa-miR-4514, hsa-miR-4723-3p, hsa-miR-552-3p, hsa-miR-6769b-3p, hsa-miR-6860, hsa-miR-1321, hsa-miR-1302,
hsa-miR-4284, hsa-miR-548aj-5p, hsa-miR-4778-3p, hsa-miR-5193, hsa-miR-219a-2-3p, hsa-miR-1307-3p, hsa-miR-6888-3p, hsa-miR-519d-3p, hsa-miR-6871-5p, hsa-miR-302c-3p, hsa-miR-671-5p, hsa-miR-7160-5p, hsa-miR-375-3p, hsa-miR-6814-5p, hsa-miR-1343-5p, hsa-miR-944, hsa-miR-4768-3p, hsa-miR-4646-5p, hsa-miR-374b-5p, hsa-miR-1193, hsa-miR-7977, hsa-miR-6818-5p, hsa-miR-512-3p, hsa-miR-378g, hsa-miR-222-3p,
hsa-miR-4756-3p, hsa-miR-4446-3p, hsa-miR-6739-5p, hsa-miR-744-5p, hsa-miR-301b-5p, hsa-miR-1257, hsa-miR-6079, hsa-miR-4756-5p, hsa-miR-6836-3p, hsa-miR-30c-1-3p, hsa-miR-9500, hsa-miR-6890-3p, hsa-miR-6895-3p, hsa-miR-30c-5p, hsa-miR-1244, hsa-miR-105-5p, hsa-miR-142-3p, hsa-miR-3612, hsa-miR-6500-3p, hsa-miR-548x-5p, hsa-miR-8081, hsa-miR-4538, hsa-miR-16-5p, hsa-miR-4673, hsa-miR-6736-3p,
hsa-miR-149-3p, hsa-miR-197-3p, hsa-miR-8070, hsa-miR-372-5p, hsa-miR-4267, hsa-miR-548b-3p, hsa-miR-527, hsa-miR-6808-5p, hsa-miR-544b, hsa-miR-194-5p, hsa-miR-1226-3p, hsa-miR-6836-5p, hsa-miR-5581-3p, hsa-miR-1182, hsa-miR-668-3p, hsa-miR-1233-5p, hsa-miR-3183, hsa-miR-29a-3p, hsa-miR-6778-3p, hsa-miR-373-5p, hsa-miR-6848-3p, hsa-miR-1306-5p, hsa-miR-4739, hsa-miR-5680, hsa-miR-423-5p,
hsa-miR-4786-5p, hsa-miR-3689c, hsa-miR-6501-3p, hsa-miR-6817-3p, hsa-miR-7110-3p, hsa-miR-4316, hsa-miR-335-5p, hsa-miR-27a-3p, hsa-miR-496, hsa-miR-525-5p, hsa-miR-33a-3p, hsa-miR-6132, hsa-miR-6883-5p, hsa-miR-372-3p, hsa-let-7b-5p, hsa-miR-6812-3p, hsa-miR-7853-5p, hsa-miR-548c-3p, hsa-miR-615-3p, hsa-miR-6742-5p, hsa-miR-545-3p, hsa-miR-301a-5p, hsa-miR-224-5p, hsa-miR-1285-3p, hsa-miR-4435,
hsa-miR-6738-3p, hsa-miR-6869-5p, hsa-miR-371b-5p, hsa-miR-520a-3p, hsa-miR-330-3p, hsa-miR-6133, hsa-miR-4784, hsa-miR-92a-2-5p, hsa-miR-5008-5p, hsa-miR-3118, hsa-miR-520e-3p, hsa-miR-3187-3p, hsa-miR-4292, hsa-miR-7106-3p, hsa-miR-4716-5p, hsa-miR-297, hsa-miR-1827, hsa-miR-4743-5p, hsa-miR-4314, hsa-miR-6818-3p, hsa-miR-4692, hsa-miR-3152-5p, hsa-miR-4706, hsa-miR-518a-5p, hsa-miR-15b-5p,
hsa-miR-6780a-5p, hsa-miR-130b-3p, hsa-miR-4671-3p, hsa-miR-4722-3p, hsa-miR-567, hsa-miR-4492, hsa-miR-520d-3p, hsa-miR-6788-5p, hsa-miR-484, hsa-miR-762, hsa-miR-5189-5p, hsa-miR-450b-5p, hsa-miR-4302, hsa-miR-520g-3p, hsa-miR-2052, hsa-miR-3192-5p, hsa-let-7f-5p, hsa-miR-5571-5p, hsa-miR-4310, hsa-miR-520a-5p, hsa-miR-3672, hsa-miR-6787-5p, hsa-miR-4745-5p, hsa-miR-7157-5p, hsa-miR-6743-5p,
hsa-miR-6127, hsa-miR-660-3p, hsa-miR-3689b-3p, hsa-miR-6733-5p, hsa-miR-23a-5p, hsa-miR-6131, hsa-miR-4295, hsa-miR-4524a-3p, hsa-miR-5007-5p, hsa-miR-1267, hsa-miR-6858-5p, hsa-miR-4504, hsa-miR-138-5p, hsa-miR-650, hsa-miR-4711-3p, hsa-miR-4723-5p, hsa-miR-15a-5p, hsa-miR-106b-5p, hsa-miR-6843-3p, hsa-miR-4695-3p, hsa-miR-7113-3p, hsa-miR-4286, hsa-miR-3164, hsa-miR-6506-5p, hsa-miR-3187-5p,
hsa-miR-6513-5p, hsa-miR-24-3p, hsa-miR-301a-3p, hsa-miR-122-5p, hsa-miR-6721-5p, hsa-miR-8055, hsa-miR-891b, hsa-miR-4453, hsa-miR-125a-3p, hsa-miR-6727-3p, hsa-miR-5190, hsa-miR-4675, hsa-miR-6893-5p, hsa-miR-6867-5p, hsa-miR-134-5p, hsa-miR-6791-3p, hsa-miR-1468-3p, hsa-miR-1305, hsa-miR-548aw, hsa-miR-520b-3p, hsa-miR-20b-5p, hsa-miR-1908-5p, hsa-miR-5696, hsa-miR-513c-5p, hsa-miR-557,
hsa-miR-450a-1-3p, hsa-miR-302b-3p, hsa-miR-4508, hsa-miR-6799-5p, hsa-miR-3663-5p, hsa-miR-20a-5p, hsa-miR-370-5p, hsa-miR-302e, hsa-miR-7106-5p, hsa-miR-205-3p, hsa-miR-3160-3p, hsa-miR-4684-5p, hsa-miR-765, hsa-miR-103a-3p, hsa-miR-4498, hsa-miR-877-3p, hsa-miR-4280, hsa-miR-324-3p, hsa-miR-3666, hsa-miR-378a-5p, hsa-miR-548s, hsa-miR-331-3p, hsa-miR-150-5p, hsa-miR-6073, hsa-miR-6747-3p,
hsa-miR-520h, hsa-miR-4781-3p, hsa-miR-6129, hsa-miR-3141, hsa-miR-373-3p, hsa-miR-4524b-3p, hsa-miR-6840-3p, hsa-miR-3944-5p, hsa-miR-4760-3p, hsa-miR-4645-5p, hsa-miR-7111-3p, hsa-miR-4701-5p, hsa-miR-3650, hsa-miR-9-5p, hsa-miR-302a-3p, hsa-miR-338-3p, hsa-miR-411-5p, hsa-miR-130b-5p, hsa-miR-124-3p, hsa-miR-4423-5p, hsa-miR-129-5p, hsa-miR-4481, hsa-miR-1303, hsa-miR-1276, hsa-miR-7158-3p,
hsa-miR-3663-3p, hsa-miR-371a-5p, hsa-miR-5698, hsa-miR-30d-3p, hsa-miR-4487, hsa-miR-433-5p, hsa-miR-1910-3p, hsa-miR-4656, hsa-miR-3120-5p, hsa-miR-5089-5p, hsa-miR-30c-2-3p, hsa-miR-425-5p, hsa-miR-6511a-5p, hsa-miR-579-3p, hsa-miR-4696, hsa-miR-4533, hsa-miR-193b-5p, hsa-miR-7974, hsa-miR-5693, hsa-miR-6797-5p, hsa-miR-544a, hsa-miR-5692c, hsa-miR-744-3p, hsa-miR-4741, hsa-miR-15b-3p,
hsa-miR-302d-3p, hsa-miR-4688, hsa-miR-769-5p
